TCTA
Homo sapiens, miEAA, miRTarBase mature

microRNAs (2):
hsa-miR-26b-5p, hsa-miR-124-3p
